Gene list: abnormal sclerotome morphology
Species: Mus musculus (genes given as human orthologs)
Database: Harmonizome dataset MPO Gene-Phenotype Associations
Description: any structural anomaly of the group of mesenchymal cells that emerge from the ventromedial part of a somite and migrate toward the notochord; normally, sclerotomal cells from adjacent somites become merged in intersomitically located masses that are the primordia of the centra of the vertebrae (Mammalian Phenotype Ontology, MP_0006029)
Link: http://www.informatics.jax.org/searches/Phat.cgi?id=MP:0006029
Set type: phenotype
Association: gene-phenotype associations from phenotyping studies of knockout mice
Measurement: association by various assays depending on phenotype

Genes (18):
- APH1A (aph-1A gamma-secretase subunit)
- DISP1 (dispatched RND transporter family member 1)
- DLL3 (delta like canonical Notch ligand 3)
- DMRT2 (doublesex and mab-3 related transcription factor 2)
- EPHA2 (EPH receptor A2)
- LFNG (LFNG O-fucosylpeptide 3-beta-N-acetylglucosaminyltransferase)
- MDFI (MyoD family inhibitor)
- MECOM (MDS1 and EVI1 complex locus)
- MESP2 (mesoderm posterior bHLH transcription factor 2)
- NKX3-2 (NK3 homeobox 2)
- NOTO (notochord homeobox)
- PAX1 (paired box 1)
- PSEN1 (presenilin 1)
- SCX (scleraxis bHLH transcription factor)
- SMAD5 (SMAD family member 5)
- TCF15 (transcription factor 15)
- UHRF1 (ubiquitin like with PHD and ring finger domains 1)
- UNCX (UNC homeobox)
